iModulon: CP4-44 iModulon
Species: Escherichia coli K-12 MG1655
Database: iModulonDB, dataset modulome
Function: CP4-44 prophage expression variation
Category: Prophage
Method: independent component analysis of an RNA expression compendium
Expression variance explained: 0.09%

Member genes:
- flu (b2000): CP4-44 prophage; self recognizing antigen 43 (Ag43) autotransporter [Cell wall/membrane/envelope biogenesis]
- yeeR (b2001): CP4-44 prophage; inner membrane protein YeeR [Post-translational modification, protein turnover,and chaperones]
- yeeS (b2002): CP4-44 prophage; RadC-like JAB domain-containing protein YeeS [Amino acid transport and metabolism]
- yeeT (b2003): CP4-44 prophage; DUF987 domain-containing protein YeeT [Function unknown]
